Relations of Homo sapiens NUP93 in curated interaction databases, through Pathway Commons

NUP93 interacts with AATK (IntAct/BioGRID) [PMID 35384245]; ACE2 (BioGRID) [PMID 36057605]; ADRB2 (BioGRID) [PMID 23798571]; AHCTF1 (IntAct) [PMID 24315095]; AICDA (BioGRID) [PMID 23277564]; AIMP2 (BioGRID) [PMID 35546148]; AIRE (IntAct/BioGRID) [PMID 20085707]; ANLN (BioGRID) [PMID 31586073]; AP5Z1 (IntAct/BioGRID) [PMID 32296183]; ARF6 (IntAct) [PMID 17353931]; ARHGAP19 (IntAct/BioGRID) [PMID 32203420]; ARHGAP24 (BioGRID) [PMID 36168627]; ARHGAP31 (BioGRID) [PMID 32203420]; ARHGEF39 (IntAct/BioGRID) [PMID 32203420]; ARMC5 (BioGRID) [PMID 35687106]; ASXL1 (BioGRID) [PMID 32683582]; ATG16L1 (BioGRID) [PMID 30196744]; AURKAIP1 (IntAct/BioGRID) [PMID 29568061]; AXL (IntAct/BioGRID) [PMID 35384245]; BAG3 (BioGRID) [PMID 23824909]; BAP1 (BioGRID) [PMID 35446349]; BET1 (IntAct/BioGRID) [PMID 29568061]; BICD2 (BioGRID) [PMID 35831314]; BID (BioGRID) [PMID 31536960]; BIRC3 (BioGRID) [PMID 30948266].
NUP93 interacts with BMI1 (BioGRID) [PMID 26468281]; BRCA1 (BioGRID) [PMID 26831064]; BRD4 (BioGRID) [PMID 32416067]; BRF2 (IntAct/BioGRID) [PMID 17353931]; BSG (BioGRID) [PMID 34709727]; C11orf52 (BioGRID) [PMID 34079125]; C9orf78 (BioGRID) [PMID 35241646]; CASP4 (IntAct/BioGRID) [PMID 17353931]; CBX3 (BioGRID) [PMID 35831314]; CCDC8 (BioGRID) [PMID 24711643]; CCNF (BioGRID) [PMID 33729478, 36114006]; CD274 (BioGRID) [PMID 36376293]; CDC25C (BioGRID) [PMID 28675297]; CDC34 (BioGRID) [PMID 29564676]; CDC5L (IntAct/BioGRID) [PMID 20467437]; CEP170 (DIP) [PMID 20386726]; CFTR (IntAct) [PMID 36012204]; CHM (IntAct) [PMID 19615732]; CHMP4C (BioGRID) [PMID 31586073]; CIAO1 (IntAct) [PMID 17353931]; CIT (BioGRID) [PMID 31586073]; CLASP2 (DIP) [PMID 20386726]; CLEC4D (BioGRID) [PMID 34709727]; CLIP1 (BioGRID) [PMID 35271311]; CLN3 (IntAct/BioGRID) [PMID 20562859].
NUP93 interacts with COBLL1 (BioGRID) [PMID 35831314]; COIL (BioGRID) [PMID 34079125]; COX14 (IntAct/BioGRID) [PMID 29568061]; CTDSPL2 (IntAct/BioGRID) [PMID 27880917]; CTNNB1 (BioGRID) [PMID 27684187]; CUL3 (IntAct/BioGRID) [PMID 21145461, 35563538]; CUL4A (BioGRID) [PMID 35831314]; CUL7 (BioGRID) [PMID 24711643]; DCPS (BioGRID) [PMID 29478914]; DDB1 (BioGRID) [PMID 35831314]; DEPDC1B (IntAct/BioGRID) [PMID 32203420]; DHX38 (BioGRID) [PMID 35831314]; DLST (IntAct/BioGRID) [PMID 29128334]; DOT1L (BioGRID) [PMID 35850772]; DPP4 (BioGRID) [PMID 34709727]; E2F3 (IntAct) [PMID 22157815]; ECT2 (BioGRID) [PMID 22990118]; EED (BioGRID) [PMID 24457600]; EGFR (BioGRID) [PMID 23956138, 24797263, 25754235]; EGLN3 (BioGRID) [PMID 26972000]; EIF5A (BioGRID) [PMID 35831314]; ELAVL1 (BioGRID) [PMID 19322201]; ERBB2 (IntAct/BioGRID) [PMID 35384245]; ESR2 (BioGRID) [PMID 29509190]; EVI5 (DIP) [PMID 20386726].
NUP93 interacts with EZH2 (BioGRID) [PMID 27634302, 36517590]; FANCD2 (BioGRID) [PMID 31180492]; FARP2 (BioGRID) [PMID 32203420]; FAS (BioGRID) [PMID 34917906]; FBXO6 (BioGRID) [PMID 22268729]; FBXW7 (BioGRID) [PMID 33658012]; FGFR1 (IntAct/BioGRID) [PMID 35384245]; FGFR3 (IntAct/BioGRID) [PMID 35384245]; FGG (BioGRID) [PMID 26344197]; FLT1 (IntAct/BioGRID) [PMID 35384245]; FLT3 (IntAct/BioGRID) [PMID 35384245]; FLT4 (IntAct/BioGRID) [PMID 35384245]; G3BP1 (IntAct) [PMID 34901782]; GIPC1 (IntAct/BioGRID) [PMID 17353931]; GRSF1 (BioGRID) [PMID 32645484]; GSTK1 (IntAct) [PMID 17353931]; H4C1 (BioGRID) [PMID 30804502]; H4C11 (BioGRID) [PMID 30804502]; H4C12 (BioGRID) [PMID 30804502]; H4C13 (BioGRID) [PMID 30804502]; H4C14 (BioGRID) [PMID 30804502]; H4C15 (BioGRID) [PMID 30804502]; H4C16 (BioGRID) [PMID 30804502]; H4C2 (BioGRID) [PMID 30804502]; H4C3 (BioGRID) [PMID 30804502].
NUP93 interacts with H4C4 (BioGRID) [PMID 30804502]; H4C5 (BioGRID) [PMID 30804502]; H4C6 (BioGRID) [PMID 30804502]; H4C8 (BioGRID) [PMID 30804502]; H4C9 (BioGRID) [PMID 30804502]; HAPSTR1 (BioGRID) [PMID 33660365]; HDAC11 (IntAct/BioGRID) [PMID 23752268]; HDAC5 (BioGRID) [PMID 21081666]; HDAC9 (IntAct/BioGRID) [PMID 23752268]; HECTD1 (BioGRID) [PMID 29511261]; HIF1A (BioGRID) [PMID 27320910]; HSPA1A (BioGRID) [PMID 32687490]; HSPA1B (BioGRID) [PMID 32687490]; HSPA5 (BioGRID) [PMID 35831314]; HSPA7 (BioGRID) [PMID 32687490]; HSPA8 (BioGRID) [PMID 27684187, 32687490, 35831314]; HSPB1 (BioGRID) [PMID 30669930]; IFI16 (BioGRID) [PMID 25693804]; ILK (IntAct) [PMID 17353931]; ITGA4 (BioGRID) [PMID 22623428]; ITSN1 (BioGRID) [PMID 32203420]; KCMF1 (BioGRID) [PMID 25582440]; KDR (IntAct/BioGRID) [PMID 35384245]; KIF14 (BioGRID) [PMID 31586073]; KIF1B (DIP) [PMID 20386726].
NUP93 interacts with KIF1C (DIP) [PMID 20386726]; KIF23 (BioGRID) [PMID 35831314]; KPNB1 (IntAct/BioGRID) [PMID 26496610, 35271311]; KRT8 (BioGRID) [PMID 34079125]; LMBR1L (BioGRID) [PMID 31073040]; LMNA (BioGRID) [PMID 32344865]; LMNB1 (BioGRID) [PMID 35271311]; LMTK2 (IntAct/BioGRID) [PMID 35384245]; LMTK3 (IntAct/BioGRID) [PMID 35384245]; LRRK2 (IntAct) [PMID 31046837]; MALAT1 (BioGRID) [PMID 28973437]; MAP1B (BioGRID) [PMID 35777956]; MAPRE1 (BioGRID) [PMID 35271311]; MECOM (BioGRID) [PMID 23858473, 30462309]; MEN1 (BioGRID) [PMID 35850772]; MERTK (IntAct/BioGRID) [PMID 35384245]; MGST3 (IntAct/BioGRID) [PMID 29568061]; MPPED2 (IntAct/BioGRID) [PMID 32296183]; MTPN (BioGRID) [PMID 26344197]; MYC (IntAct/BioGRID) [PMID 17353931, 21150319, 29467282]; MYH9 (DIP) [PMID 20386726]; MYO1C (DIP) [PMID 20386726]; NCBP2 (IntAct) [PMID 32960270]; NDC1 (HPRD) [PMID 16600873]; NEFM (BioGRID) [PMID 34079125].
NUP93 interacts with NEK6 (IntAct/BioGRID) [PMID 17353931]; NIN (BioGRID) [PMID 28718761]; NKX2-1 (BioGRID) [PMID 28192407]; NR2C2 (BioGRID) [PMID 30463901]; NTRK1 (BioGRID) [PMID 25921289]; NUDCD1 (IntAct) [PMID 29021621]; NUMA1 (BioGRID) [PMID 35271311]; NUP107 (IntAct/BioGRID) [PMID 24315095, 26496610, 35831314]; NUP133 (IntAct/BioGRID) [PMID 24315095, 35831314]; NUP153 (IntAct/BioGRID) [PMID 26496610, 35831314]; NUP155 (IntAct/BioGRID) [PMID 24315095, 34079125]; NUP160 (IntAct/BioGRID) [PMID 24315095, 35831314]; NUP188 (IntAct/BioGRID) [PMID 24315095, 26344197]; NUP205 (IntAct/BioGRID/HPRD) [PMID 9348540, 24315095, 26344197, 35831314]; NUP214 (BioGRID) [PMID 35271311]; NUP35 (IntAct/BioGRID) [PMID 24315095, 24927568, 27194810, 32344865]; NUP43 (IntAct/BioGRID) [PMID 24315095, 26912792, 32344865]; NUP58 (IntAct/BioGRID) [PMID 26496610]; NUP62 (IntAct/BioGRID) [PMID 9348540, 24315095, 35831314]; NUP85 (IntAct) [PMID 24315095]; NUP88 (IntAct/BioGRID) [PMID 24315095, 35831314]; NUP98 (BioGRID) [PMID 35831314]; NUPR1 (BioGRID) [PMID 32780723]; NUTF2 (BioGRID) [PMID 35271311, 35831314]; NXF1 (BioGRID) [PMID 10668806].
NUP93 interacts with OBSL1 (BioGRID) [PMID 24711643]; OPCML (IntAct/BioGRID) [PMID 32296183]; OTUB1 (IntAct/BioGRID) [PMID 26752685]; OVOL2 (BioGRID) [PMID 35896951]; PAN2 (IntAct/BioGRID) [PMID 19615732]; PDHA1 (IntAct/BioGRID) [PMID 29128334]; PEX3 (BioGRID) [PMID 34079125]; PHB1 (BioGRID) [PMID 27025967]; PHB2 (IntAct/BioGRID) [PMID 17353931]; PHLDA3 (IntAct/BioGRID) [PMID 17353931]; PHLDB2 (DIP) [PMID 20386726]; PIAS1 (BioGRID) [PMID 34537242]; PIDD1 (BioGRID) [PMID 21415862]; PINK1 (BioGRID) [PMID 31300519]; PLA2G6 (IntAct/BioGRID) [PMID 32296183]; PLEKHA4 (BioGRID) [PMID 31091453]; PLEKHG1 (BioGRID) [PMID 32203420]; PNKP (IntAct/BioGRID) [PMID 17353931]; POLR1G (BioGRID) [PMID 34079125]; POM121 (IntAct) [PMID 24315095]; PPARG (BioGRID) [PMID 30699358]; PRDM16 (BioGRID) [PMID 30462309]; PRKAB1 (IntAct) [PMID 17353931]; PRKN (BioGRID) [PMID 32929329, 35256949, 35509820]; PTP4A3 (IntAct) [PMID 17353931].
NUP93 interacts with PTPDC1 (BioGRID) [PMID 28675297]; RAB11A (IntAct/BioGRID) [PMID 29568061, 35271311]; RAB11FIP5 (BioGRID) [PMID 31536960]; RAB5IF (IntAct) [PMID 17353931]; RAB9A (IntAct/BioGRID) [PMID 29568061]; RAE1 (BioGRID) [PMID 19615732, 35831314]; RAF1 (BioGRID) [PMID 36244648]; RAN (BioGRID) [PMID 35271311]; RANBP1 (BioGRID) [PMID 35271311]; RANBP2 (IntAct/DIP/BioGRID) [PMID 20386726, 24315095, 35831314]; RANGAP1 (DIP) [PMID 20386726]; RBM14 (BioGRID) [PMID 35271311]; RBX1 (BioGRID) [PMID 30349055]; RCHY1 (BioGRID) [PMID 34091597]; RECQL4 (BioGRID) [PMID 29229926]; RIN3 (IntAct/BioGRID) [PMID 32552912]; RING1 (BioGRID) [PMID 35831314]; RNF126 (BioGRID) [PMID 26508657]; RNF2 (BioGRID) [PMID 24457600]; RNF4 (BioGRID) [PMID 29180619]; ROR1 (IntAct/BioGRID) [PMID 35384245]; ROS1 (IntAct/BioGRID) [PMID 35384245]; RSF1 (BioGRID) [PMID 35831314]; RUFY1 (BioGRID) [PMID 36282215]; RYBP (IntAct) [PMID 34316702].
NUP93 interacts with RYK (BioGRID) [PMID 21875946]; SAP18 (IntAct) [PMID 17353931]; SCARNA22 (BioGRID) [PMID 22751105]; SCO1 (IntAct/BioGRID) [PMID 29568061]; SEH1L (IntAct/BioGRID) [PMID 24315095, 26496610]; SENP3 (BioGRID) [PMID 26511642]; SFN (IntAct/BioGRID) [PMID 36931259]; SHCBP1 (BioGRID) [PMID 35831314]; SIRT6 (BioGRID) [PMID 34244565]; SIRT7 (BioGRID) [PMID 22586326]; SLC16A11 (IntAct) [PMID 28666119]; SLFN11 (BioGRID) [PMID 33536335]; SLX4 (IntAct) [PMID 19596235]; SMARCA5 (BioGRID) [PMID 35831314]; SNAI1 (BioGRID) [PMID 29331416]; SOD1 (IntAct/BioGRID) [PMID 29128334]; SOX2 (IntAct/BioGRID) [PMID 23667531]; SP1 (IntAct/BioGRID) [PMID 35140242]; SP7 (IntAct/BioGRID) [PMID 35140242]; SPRTN (BioGRID) [PMID 33567341]; SRRT (BioGRID) [PMID 35831314]; SSRP1 (BioGRID) [PMID 35831314]; STAU1 (BioGRID) [PMID 30948266]; STIP1 (BioGRID) [PMID 33239621]; SUPT16H (BioGRID) [PMID 35831314].
NUP93 interacts with SUZ12 (BioGRID) [PMID 24457600]; TEK (IntAct/BioGRID) [PMID 35384245]; TES (BioGRID) [PMID 28378594]; TGOLN2 (IntAct/BioGRID) [PMID 29568061]; TIPARP (BioGRID) [PMID 35439318]; TLN2 (BioGRID) [PMID 22939629]; TMEM100 (IntAct/BioGRID) [PMID 32296183]; TMPRSS11B (BioGRID) [PMID 34709727]; TMPRSS2 (BioGRID) [PMID 34709727]; TNIP2 (BioGRID) [PMID 27609421]; TOMM20 (IntAct/BioGRID) [PMID 29568061]; TOMM22 (IntAct/BioGRID) [PMID 29568061]; TPR (BioGRID) [PMID 12802065, 35831314]; TPTE (IntAct/BioGRID) [PMID 28330616]; TRIM14 (BioGRID) [PMID 29053956]; TRIM67 (BioGRID) [PMID 36215168]; TSC22D1 (IntAct/BioGRID) [PMID 17353931]; TUBA1A (IntAct/BioGRID) [PMID 29568061]; UBA1 (BioGRID) [PMID 26344197]; UBA6 (BioGRID) [PMID 26344197]; UBE2I (IntAct/BioGRID) [PMID 26496610]; UCHL3 (BioGRID) [PMID 26344197]; UNC93B1 (IntAct/BioGRID) [PMID 30833792]; VAV1 (BioGRID) [PMID 32203420]; VCAM1 (IntAct/BioGRID) [PMID 19738201, 22623428].
NUP93 interacts with VIRMA (BioGRID) [PMID 29507755, 35831314]; WDR11 (BioGRID) [PMID 35831314]; XPO1 (BioGRID) [PMID 35271311]; XPO7 (BioGRID) [PMID 35831314]; XPOT (BioGRID) [PMID 35831314]; XRCC3 (IntAct/BioGRID) [PMID 26496610]; ZC3H13 (BioGRID) [PMID 35831314]; ZFP91 (BioGRID) [PMID 35831314]; ZNF598 (BioGRID) [PMID 28685749]; ZRANB1 (BioGRID) [PMID 35944360].
NUP93 is in a complex with AAAS (IntAct) [PMID 12791264, 14681455, 23090414, 24315095, 26416747, 27016207 and 3 more]; AHCTF1 (IntAct) [PMID 12791264, 14681455, 23090414, 24315095, 26416747, 27016207 and 3 more]; BMI1 (CORUM) [PMID 15009096]; CBX3 (CORUM) [PMID 15009096]; CBX8 (CORUM) [PMID 15009096]; CENPA (CORUM) [PMID 15009096]; CENPB (CORUM) [PMID 15009096]; CENPC (CORUM) [PMID 15009096]; CENPH (CORUM) [PMID 15009096]; CENPI (CORUM) [PMID 15009096]; CENPK (CORUM) [PMID 15009096]; CENPL (CORUM) [PMID 15009096]; CENPM (CORUM) [PMID 15009096]; CENPO (CORUM) [PMID 15009096]; CENPU (CORUM) [PMID 15009096]; COBLL1 (CORUM) [PMID 15009096]; CUL4A (CORUM) [PMID 15009096]; DDB1 (CORUM) [PMID 15009096]; DHX38 (CORUM) [PMID 15009096]; FBL (CORUM) [PMID 15009096]; GLE1 (IntAct) [PMID 12791264, 14681455, 23090414, 24315095, 26416747, 27016207 and 3 more]; HSPA5 (CORUM) [PMID 15009096]; HSPA8 (CORUM) [PMID 15009096]; KIF23 (CORUM) [PMID 15009096]; NDC1 (IntAct) [PMID 12791264, 14681455, 23090414, 24315095, 26416747, 27016207 and 3 more].
NUP93 is in a complex with NUP107 (IntAct) [PMID 12791264, 14681455, 23090414, 24315095, 26416747, 27016207 and 3 more]; NUP133 (IntAct) [PMID 12791264, 14681455, 23090414, 24315095, 26416747, 27016207 and 3 more]; NUP153 (IntAct) [PMID 12791264, 14681455, 23090414, 24315095, 26416747, 27016207 and 3 more]; NUP155 (IntAct) [PMID 12791264, 14681455, 23090414, 24315095, 26416747, 27016207 and 3 more]; NUP160 (IntAct) [PMID 12791264, 14681455, 23090414, 24315095, 26416747, 27016207 and 3 more]; NUP188 (IntAct) [PMID 12791264, 14681455, 23090414, 24315095, 26416747, 27016207 and 3 more]; NUP205 (IntAct) [PMID 12791264, 14681455, 23090414, 24315095, 26416747, 27016207 and 3 more]; NUP210 (IntAct) [PMID 12791264, 14681455, 23090414, 24315095, 26416747, 27016207 and 3 more]; NUP214 (IntAct) [PMID 12791264, 14681455, 23090414, 24315095, 26416747, 27016207 and 3 more]; NUP35 (IntAct) [PMID 12791264, 14681455, 23090414, 24315095, 26416747, 27016207 and 3 more]; NUP37 (IntAct) [PMID 12791264, 14681455, 23090414, 24315095, 26416747, 27016207 and 3 more]; NUP42 (IntAct) [PMID 12791264, 14681455, 23090414, 24315095, 26416747, 27016207 and 3 more]; NUP43 (IntAct) [PMID 12791264, 14681455, 23090414, 24315095, 26416747, 27016207 and 3 more]; NUP50 (IntAct) [PMID 12791264, 14681455, 23090414, 24315095, 26416747, 27016207 and 3 more]; NUP54 (IntAct) [PMID 12791264, 14681455, 23090414, 24315095, 26416747, 27016207 and 3 more]; NUP58 (IntAct) [PMID 12791264, 14681455, 23090414, 24315095, 26416747, 27016207 and 3 more]; NUP62 (IntAct) [PMID 12791264, 14681455, 23090414, 24315095, 26416747, 27016207 and 3 more]; NUP85 (IntAct) [PMID 12791264, 14681455, 23090414, 24315095, 26416747, 27016207 and 3 more]; NUP88 (IntAct) [PMID 12791264, 14681455, 23090414, 24315095, 26416747, 27016207 and 3 more]; PLPPR3 (CORUM) [PMID 15009096]; POM121 (IntAct) [PMID 12791264, 14681455, 23090414, 24315095, 26416747, 27016207 and 3 more]; RACGAP1 (CORUM) [PMID 15009096]; RAE1 (IntAct) [PMID 12791264, 14681455, 23090414, 24315095, 26416747, 27016207 and 3 more]; RANBP2 (IntAct) [PMID 12791264, 14681455, 23090414, 24315095, 26416747, 27016207 and 3 more]; RING1 (CORUM) [PMID 15009096].
NUP93 is in a complex with RNF2 (CORUM) [PMID 15009096]; RSF1 (CORUM) [PMID 15009096]; SEC13 (IntAct) [PMID 12791264, 14681455, 23090414, 24315095, 26416747, 27016207 and 3 more]; SEH1L (IntAct) [PMID 12791264, 14681455, 23090414, 24315095, 26416747, 27016207 and 3 more]; SHCBP1 (CORUM) [PMID 15009096]; SMARCA5 (CORUM) [PMID 15009096]; SRRT (CORUM) [PMID 15009096]; SSRP1 (CORUM) [PMID 15009096]; SUPT16H (CORUM) [PMID 15009096]; TPR (IntAct) [PMID 12791264, 14681455, 23090414, 24315095, 26416747, 27016207 and 3 more]; VIRMA (CORUM) [PMID 15009096]; WDR11 (CORUM) [PMID 15009096]; WTAP (CORUM) [PMID 15009096]; ZC3H13 (CORUM) [PMID 15009096]; ZFP91 (CORUM) [PMID 15009096].